Ferroptosis suppressors, FerrDb: gene and evidence
Organism: Homo sapiens
Each line gives the evidence, then the gene.

SNORA71A Downregulation Enhances Gemcitabine Sensitivity in Gallbladder Cancer Cells by Inducing Ferroptosis Through Inhibiting the AKT/NRF2/GPX4 Pathway [SNORA71A inhibits Ferroptosis; validated; PMID 39403747] -> SNORA71A
BUB1b impaired chemotherapy via the inhibition of ferroptosis in LUAD [BUB1B promotes NRF2, NRF2 inhibits Ferroptosis; validated; PMID 39043653] -> BUB1B
ACBD3 knockdown increases the sensitivity of cells to ferroptosis [ACBD3 promotes GPX4, GPX4 inhibits Ferroptosis; validated; PMID 38953242] -> ACBD3
Overexpression of KCNQ1OT1 alleviated the inhibitory effect of RBM15 knockdown on DDP resistance in LC cells by inhibiting ferroptosis [KCNQ1OT1 inhibits Ferroptosis; validated; PMID 39039611] -> KCNQ1OT1
Overexpression of KDM5B attenuated the inhibitory effect of RBM15 knockdown on DDP resistance in LC cells by inhibiting ferroptosis [KDM5B inhibits Ferroptosis; validated; PMID 39039611] -> KDM5B
BMSC-derived exosomal miR-219-5p alleviates ferroptosis in neuronal cells caused by spinal cord injury via the UBE2Z/NRF2 pathway [MIR219A1 promotes UBE2Z, UBE2Z promotes NRF2, NRF2 inhibits Ferroptosis; deduced; PMID 39084457] -> MIR219A1
BMSC-derived exosomal miR-219-5p alleviates ferroptosis in neuronal cells caused by spinal cord injury via the UBE2Z/NRF2 pathway [MIR219A2 promotes UBE2Z, UBE2Z promotes NRF2, NRF2 inhibits Ferroptosis; deduced; PMID 39084457] -> MIR219A2
BMSC-derived exosomal miR-219-5p alleviates ferroptosis in neuronal cells caused by spinal cord injury via the UBE2Z/NRF2 pathway [MIR219B promotes UBE2Z, UBE2Z promotes NRF2, NRF2 inhibits Ferroptosis; deduced; PMID 39084457] -> MIR219B
Further, ATF1 upregulated METTL3 transcription, thereby stabilizing PROM2 mRNA and increasing ferroptosis resistance [ATF1 promotes PROM2, PROM2 inhibits Ferroptosis; validated; PMID 39098467] -> ATF1
Eftud2 deficiency in PCs induces ferroptosis via a p53-independent manner [EFTUD2 promotes Scd1, Scd1 inhibits Ferroptosis, Eftud2 promotes Gch1, Gch1 inhibits Ferroptosis; validated; PMID 39153477] -> EFTUD2
Further studies reveal that Hsp90α promotes the proliferation, migration, and invasion of a chemoresistant pancreatic cell line (Panc-1-gem) by suppressing ferroptosis [HSP90AA1 promotes Nrf2, Nrf2 inhibits Ferroptosis; validated; PMID 39175432] -> HSP90AA1
RGS2 and PLIN2 enhance resistance to ferroptosis [RGS2 inhibits Ferroptosis; validated; PMID 39216628] -> RGS2
Circ_0005397 inhibits ferroptosis of pancreatic cancer cells by up-regulating PCBP2 through KAT6A/H3K9Ac [Circ_0005397 promotes PCBP2, PCBP2 inhibits Ferroptosis; validated; PMID 39235355] -> Circ_0005397
This study demonstrates for the first time that pharmacological inhibition of SREBP1 by Fatostatin can induce ferroptosis in pancreatic cancer cells [SREBP1 promotes GPX4, GPX4 inhibits Ferroptosis; validated; PMID 39243918] -> SREBP1
Furthermore, we demonstrated that silence of BCL9 could decrease Nrf2 expression, and then affect the expression of the downstream genes of Nrf2, ultimately induce ferroptosis [BCL9 promotes Nrf2, Nrf2 inhibits Ferroptosis; validated; PMID 39291848] -> BCL9
NUDT16L1 was a novel ferroptosis repressor causing ferroptosis insensitivity in colorectal cancer [NUDT16L1 inhibits Ferroptosis; validated; PMID 39317106] -> NUDT16L1
Our findings demonstrated that the knockdown of ALMS1-IT1 heightened the susceptibility of cells to ferroptosis [ALMS1-IT1 promotes STAT3, STAT3 inhibits Ferroptosis; validated; PMID 39334527] -> ALMS1-IT1
FASN inhibits ferroptosis in DLBCL via NF-κB/STAT3/GPX4 signaling pathway, indicating its critical role in mediating ADM resistance of DLBCL [FASN promotes NF-κB, NF-κB promotes STAT3, STAT3 promotes GPX4, GPX4 inhibits Ferroptosis; validated; PMID 39345091] -> FASN
Knocking down FMRP inhibits BC cells proliferation and promotes ferroptosis in vitro and in vivo [FMRP promotes SLC7A11, SLC7A11 inhibits Ferroptosis; validated; PMID 39388855] -> FMRP
USP52 depletion promotes ferroptosis in bladder cancer cells [PAN2 promotes xCT, xCT inhibits Ferroptosis; validated; PMID 39392373] -> PAN2
miR-224–5p ameliorates PE mice symptoms via the inhibition of ferroptosis [miR224 inhibits PANX1, PANX1 promotes Ferroptosis; validated; PMID 39426351] -> MIR224
COX15 deficiency causes oocyte ferroptosis [COX15 inhibits Ferroptosis; validated; PMID 39471219] -> COX15
Specifically, NPR1 inhibited mitophagy-dependent ferroptosis by reducing the ubiquitination-mediated degradation of PARL [NPR1 promotes PARL, PARL inhibits Ferroptosis; validated; PMID 39476297] -> NPR1
MDH2 Knockdown Sensitizes HCC to RSL3-Induced Ferroptosis [MDH2 promotes GPX4, GPX4 inhibits Ferroptosis; validated; PMID 39519171] -> MDH2
LRRC45 inhibits ferroptosis in bladder cancer by binding to Keap1 to stabilize NRF2 [LRRC45 promotes NRF2, NRF2 inhibits Ferroptosis; validated; PMID 39522565] -> LRRC45
